Macronectes giganteus: curated Gene Ontology annotations
Source: UniProt-GOA
Evidence codes: ISS sequence or structural similarity

mitochondrial inner membrane (cellular component, GO:0005743)
- MT-CYB (Cytochrome b): located in, ISS
